Organism: Homo sapiens
Source: DisGeNET, all sources
Class: Disease or Syndrome

Score below 0.1, mostly text-mined (15):
- BCL2 (BCL2 apoptosis regulator)
- HBEGF (heparin binding EGF like growth factor)
- EGFR (epidermal growth factor receptor)
- EMX2 (empty spiracles homeobox 2)
- ERBB2 (erb-b2 receptor tyrosine kinase 2)
- ERBB4 (erb-b2 receptor tyrosine kinase 4)
- ESR2 (estrogen receptor 2)
- IGF1 (insulin like growth factor 1)
- MMP9 (matrix metallopeptidase 9)
- TGFA (transforming growth factor alpha)
- TIMP1 (TIMP metallopeptidase inhibitor 1)
- AGR2 (anterior gradient 2, protein disulphide isomerase family member)
- ERVW-1 (endogenous retrovirus group W member 1, envelope)
- ACSL5 (acyl-CoA synthetase long chain family member 5)
- SCUBE2 (signal peptide, CUB domain and EGF like domain containing 2)

Disease: Postmenopausal endometrium
UMLS: C2112532
